PLA2G3 (Homo sapiens): relations recorded in MSigDB transcription factor motif sets

PLA2G3 has its expression controlled by LEF1; SREBF1; STAT5B; TCF3; ZIC1.